Organism: Canis lupus familiaris
Source: Gene Ontology annotations
Aspect: molecular function
Evidence codes: IBA biological aspect of ancestor; IEA electronic annotation; ISS sequence or structural similarity

Genes annotated directly (6):
- LOC100856028 (poly(rC)-binding protein 2-like): enables, IBA
- LOC491817 (poly(rC)-binding protein 1-like): enables, IBA
- MCM6 (minichromosome maintenance complex component 6): contributes to, IEA | enables, IBA; IEA
- MCM7 (minichromosome maintenance complex component 7): contributes to, IEA | enables, IBA; IEA
- PCBP2 (poly(rC) binding protein 2): enables, IBA
- RAD51 (RAD51 recombinase): enables, IEA; ISS; IBA

Genes annotated directly: enables, IEA (51):
- HLTF (helicase like transcription factor)
- HMGB2 (high mobility group box 2)
- TSN (translin)
- POLR2G (RNA polymerase II subunit G)
- SSBP2 (single stranded DNA binding protein 2)
- NABP2 (nucleic acid binding protein 2)
- TEN1 (TEN1 subunit of CST complex)
- BLM (BLM RecQ like helicase)
- MCM5 (minichromosome maintenance complex component 5)
- MEIOB (meiosis specific with OB-fold)
- BIVM (basic, immunoglobulin-like variable motif containing)
- LRPPRC (leucine rich pentatricopeptide repeat containing)
- POLR2H (RNA polymerase II, I and III subunit H)
- RAD51AP1 (RAD51 associated protein 1)
- RAD52 (RAD52 homolog, DNA repair protein)
- MCM8 (minichromosome maintenance 8 homologous recombination repair factor)
- STN1 (STN1 subunit of CST complex)
- FAM111A (FAM111 trypsin like peptidase A)
- HROB (homologous recombination factor with OB-fold)
- FUBP3 (far upstream element binding protein 3)
- SAMHD1 (SAM and HD domain containing deoxynucleoside triphosphate triphosphohydrolase 1)
- NEIL3 (nei like DNA glycosylase 3)
- POU4F1 (POU class 4 homeobox 1)
- NUCKS1 (nuclear casein kinase and cyclin dependent kinase substrate 1)
- NABP1 (nucleic acid binding protein 1)
- RPA2 (replication protein A2)
- SMC2 (structural maintenance of chromosomes 2)
- TREX1 (three prime repair exonuclease 1)
- SSBP4 (single stranded DNA binding protein 4)
- A0A8I3N126
- MCM4 (minichromosome maintenance complex component 4)
- TDP1 (tyrosyl-DNA phosphodiesterase 1)
- POLR3C (RNA polymerase III subunit C)
- RNF138 (ring finger protein 138)
- XPC (XPC complex subunit, DNA damage recognition and repair factor)
- CRY2 (cryptochrome circadian regulator 2)
- TOP3A (DNA topoisomerase III alpha)
- SPRTN (SprT-like N-terminal domain)
- RTF1 (RTF1 homolog, Paf1/RNA polymerase II complex component)
- SSBP3 (single stranded DNA binding protein 3)
- RAD18 (RAD18 E3 ubiquitin protein ligase)
- ERCC5 (ERCC excision repair 5, endonuclease)
- DHX36 (DEAH-box helicase 36)
- DHX9 (DExH-box helicase 9)
- A0A8I3RR41
- TOP1 (DNA topoisomerase I)
- SMC6 (structural maintenance of chromosomes 6)
- RAD51D (RAD51 paralog D)
- CTC1 (CST telomere replication complex component 1)
- REXO4 (REX4 homolog, 3'-5' exonuclease)
- PURA (purine rich element binding protein A)

Genes annotated directly: enables, IBA; IEA (16):
A0A8I3NBB6 A0A8I3NG29 APTX CDC45 DMC1 ERCC1 LONP1 MCM2 MCM3 MCM9 POLA1 RAD51B RPA3 SMC5 SWSAP1 TDP2

Genes annotated directly: contributes to, IEA (4):
- MLH1 (mutL homolog 1)
- MSH2 (mutS homolog 2)
- MSH3 (mutS homolog 3)
- JCHAIN (joining chain of multimeric IgA and IgM)

Genes annotated directly: enables, IEA; IBA (5):
ERCC4 HMCES RADX SSBP1 TWNK

Further genes annotated to more specific terms (12):
- RAD54L (RAD54 like)
- TP53 (tumor protein p53)
- POT1 (protection of telomeres 1)
- HNRNPA2B1 (heterogeneous nuclear ribonucleoprotein A2/B1)
- TERF1 (telomeric repeat binding factor 1)
- SMARCAL1 (SWI/SNF related, matrix associated, actin dependent regulator of chromatin, subfamily a like 1)
- RAD50 (RAD50 double strand break repair protein)
- RECQL (RecQ like helicase)
- ZRANB3 (zinc finger RANBP2-type containing 3)
- RECQL4 (RecQ like helicase 4)
- TERF2 (telomeric repeat binding factor 2)
- TERF2IP (TERF2 interacting protein)

GO term: single-stranded DNA binding
Binding to single-stranded DNA.
Identifier: GO:0003697
Synonyms: ssDNA binding
Parent terms: is a DNA binding
Child terms with annotated genes: sequence-specific single stranded DNA binding (8); DNA/DNA annealing activity (7)
